Organism: Danio rerio
Source: ZFIN single-gene phenotypes, by affected structure or process
Aspect: zebrafish anatomy

Genes whose perturbation gives this phenotype (2):
- dlc (deltaC): (somite border amorphous) dlc<tm98/tm98> ZDB-PUB-120702-50
- supt6h (SPT6 homolog, histone chaperone and transcription elongation factor): (malformed) supt6h<sbu2/sbu2> ZDB-PUB-070629-6

Further genes annotated to more specific terms (1):
tpm3

Phenotype: somite 7
Undifferentiated mesodermal component of early trunk segment 7 or metamere, derived from paraxial mesoderm; forms the myotome, sclerotome and perhaps dermatome.
Identifier: ZFA:0000733
Parent terms: is a somite
Child terms with annotated genes: myotome somite 7 (1)
